GO term: P-type calcium transporter activity involved in regulation of postsynaptic cytosolic calcium ion concentration
Species: Bos taurus
Database: Gene Ontology annotations
Description: A calcium-transporting P-type ATPase activity involved in regulation of postsynaptic cytosolic calcium ion concentration.
Identifier: GO:1905059
Synonyms: ATP phosphohydrolase (Ca2+-transporting) involved in regulation of postsynaptic cytosolic calcium ion concentration; ATPase-coupled calcium ion transmembrane transporter activity involved in regulation of postsynaptic cytosolic calcium levels; Ca(2+)-transporting ATPase activity involved in regulation of postsynaptic cytosolic calcium ion concentration; Ca2+-pumping ATPase activity involved in regulation of postsynaptic cytosolic calcium ion concentration; Ca2+-transporting ATPase activity involved in regulation of postsynaptic cytosolic calcium ion concentration; calcium transporting ATPase activity involved in regulation of postsynaptic cytosolic calcium ion concentration
Parent terms: is a P-type calcium transporter activity
Aspect: molecular function
Evidence codes: IEA electronic annotation

Genes annotated directly (1):
- ATP2B2 (ATPase plasma membrane Ca2+ transporting 2): enables, IEA
